# ZNF100 (zinc finger protein 100)

Organism: Homo sapiens
Source: ChEA3 tissue library, breast
Content: genes co-expressed with the factor in samples of this tissue

Co-expressed genes (300):
ZNF268, ZNF891, RP11-307A17.2, GPALPP1, ZNF483, ZNF765, PCDHB1, ERCC4, CRPPA, ZNF519, RP11-111M22.2, PGBD4, ZNF506, MEIOC, AP4S1, SAG, ZNF430, ZNF566, ZNF70, ZNF850, ZNF714, FAM47E, MCF2L2, MTO1, ACBD7,
ZNF829, RP11-551L14.4, ZNF383, GSTO2, DNAL1, GSG1, C2orf81, DCDC1, RP11-455G16.1, RP11-10O17.1, CCDC125, TYW5, ATP6V0A2, ALG14, ACVR2B, C2CD3, CA5A, ZNF546, GALR1, FBXO48, THAP6, XPNPEP3, ZNF286B, TRIM72, RP11-74M13.4,
ALG11, SUZ12P1, CTD-2369P2.10, AC008072.1, CCDC30, FAM221A, ABHD1, LCTL, MIR9-1HG, SLC35E3, SLC36A2, SCAI, CACNA1A, CATSPERB, ZNF321P, HYKK, MIXL1, HINFP, TOGARAM2, ZNF562, SLC30A4, RP11-44F14.1, EFCAB11, UQCRHL, SLC4A5,
UTS2B, RP11-169L17.3, ZNF578, CRYBB2P1, SLC3A1, XKR9, CNR2, ZNF774, DZANK1, NPFFR1, C5AR2, OLA1P3, HELB, AC136289.1, KIR3DX1, DACT3, CCR4, ZFP14, PPP5D1P, WDR31, CFAP221, MORN3, ZNF429, TMEM236, RP11-58E21.1,
PUS7L, DLEU1, SULT1C5P, ZNF347, SLC7A14, TMEM192, WDPCP, CYB5R5, TMC2, TCEANC2, ZNF708, ACOT11, KLRD1, LCLAT1, ZNF674, PATE4, XRCC2, ZNF493, TMEM212, PIAS2, ZNF250, UNC80, IYD, RP11-308D16.2, FGF13,
UNC13C, DHODH, STXBP4, ASB3, TSLIG3C, NMNAT1, SNX29P2, TEX9, CYB5R4, AP006285.1, AP006285.2, ZNF670-ZNF695, ZNF283, HNRNPA1P54, LINC02210, EYS, PCBD2, NPAP1, RP11-124D2.7, RP5-1000K24.2, LRRC36, ZNF619, PCDHA4, RPS6KA5, HTN1,
PTGIR, ETFBKMT, CHRNA7, PXYLP1, C4orf36, METTL6, ZNF333, ZNF791, CATSPER2, ABRAXAS1, ADAM3A, INO80C, HLA-L, TRMT9B, CYP3A5, PAAF1, RP11-484L7.2, YIPF4, SULT1B1, C2orf92, FOXP2, RIPPLY3, ORC4, ZNF726, DNAI4,
PLA2G4C, MTPAP, MAS1, CDKL5, MOGAT3, FRK, PPIL6, ZNF681, ZNF225, ZKSCAN3, GEMIN6, ZNF200, C4BPB, STK33, ZNF99, LYRM7, TCF23, ZNF665, CCDC38, DRAXIN, PIGP, PRKY, GPATCH2, TSSC2, TMEM116,
ATP10B, GPLD1, ZBTB8B, ATP1A4, TCAF2, L2HGDH, ZNF713, KPNA5, METTL2B, ZNF280D, ZNF527, RGR, MMS22L, TVP23C, DPY19L2P2, CTCFL, DPY19L3, ANKLE1, KCNV1, CTD-2311M21.2, POU5F2, TSPAN19, ZNF724, GYG2P1, CACNB4,
PPIP5K2, TMEM182, RNF125, LRRC74B, MPLKIP, ZNF85, LDHAL6CP, AFG2A, ZNF440, GTPBP10, LRIG2, GRAMD4P3, SMIM31, OR7D2, RP11-153M7.3, SEC14L6, LCA5L, TBC1D32, ZNF253, INTS6, MSANTD1, CFAP97D1, SMIM8, ATXN3, HUNK,
PAPOLG, FAM227A, ZNF793, MTRFR, ZNF716, CTD-2554C21.2, SLC26A8, RP11-617J18.1, GADL1, CNKSR3, PSPN, NPHP1, RASEF, CFAP69, ZNF844, TIMM50, ZNF445, ABHD18, MTHFD2P1, RP11-266L9.1, OR7E94P, KLHL33, CHST6, SCN3B, SIGLEC8,
NR5A2, DISP2, AL023806.1, CCDC90B, ZNF490, GABPB2, IZUMO1, AC156455.2, RPGRIP1, PKD2L2, APOL4, PAK3, NANOG, ZNF396, ZNF345, FAM241A, ZNF675, LRRTM4, ZNF43, ST8SIA5, ROCK1P1, ACSL6, NOS1, TMEM266, KIAA1210
